Organism: Homo sapiens
Source: Harmonizome dataset HMDB Metabolites of Enzymes
Set type: metabolite
Association: protein-metabolite associations by manual literature curation
Measurement: association by literature curation

Genes (34):
APOA1, APOA4, APOA5, APOB, APOC3, APOE, CD36, CEL, CES1, CETP, CPT1A, CPT1B, CPT2, DGAT1, DGAT2, LIPA, LIPC, LIPE, LIPF, LIPG, LPL, MGLL, MOGAT1, MOGAT2, MOGAT3,
MTTP, P4HB, PLB1, PNLIP, PNLIPRP1, PNLIPRP2, PNPLA3, PNPLA4, SLC27A1

Set: TG(24:1(15Z)/20:2n6/18:3(9Z,12Z,15Z))
Link: http://www.hmdb.ca/metabolites/HMDB52198
